Organism: Candida dubliniensis CD36
Source: Gene Ontology annotations
Aspect: biological process
Evidence codes: IEA electronic annotation

Genes annotated directly: acts upstream of or within, IEA (4):
- CD36_73550 (proteinase B)
- AUT7 (ubiquitin-like protein)
- BPH1 (Bph1p)
- CD36_85420 (uncharacterized protein)

Further genes annotated to more specific terms (5):
CD36_11380, CD36_15810, VPS1, YPT31, YPT72

GO term: vacuole organization
A process that is carried out at the cellular level which results in the assembly, arrangement of constituent parts, or disassembly of a vacuole.
Identifier: GO:0007033
Synonyms: vacuole organisation
Parent terms: is a organelle organization
Child terms with annotated genes: lytic vacuole organization (1); vacuole fusion (3); autophagosome organization (1)
